Gene list: gastric cancer
Species: Homo sapiens
Database: Enrichr library OMIM Disease
Set type: genes associated with a disease
Resource: http://www.omim.org/downloads

Genes (11):
- APC (APC regulator of Wnt signaling pathway)
- CASP10 (caspase 10)
- CDH1 (cadherin 1)
- ERBB2 (erb-b2 receptor tyrosine kinase 2)
- FGFR2 (fibroblast growth factor receptor 2)
- IL1B (interleukin 1 beta)
- IL1RN (interleukin 1 receptor antagonist)
- IRF1 (interferon regulatory factor 1)
- KLF6 (KLF transcription factor 6)
- MUTYH (mutY DNA glycosylase)
- PIK3CA (phosphatidylinositol-4,5-bisphosphate 3-kinase catalytic subunit alpha)
